Life stage: 359 min post first-cleavage Ce
Species: Caenorhabditis elegans
Database: WormBase development annotations
Description: The time period encompassing the 359th minute post first cleavage at 20 Centigrade with respect to Sulston's lineage tree.
Identifier: WBls:0000470
Parent terms: is a occurrent; is a C. elegans life stage occurring during bean embryo; part of bean embryo Ce

Genes expressed at this stage: WBPaper00040986 (56):
elt-1, elt-6, lin-39, sup-37, unc-130, gadr-1, cep-1, dhhc-10, dsl-1, lsy-27, cdc-5L, moe-3, eor-1, ceh-41, nfyb-1, nhr-23, attf-4, rad-54.L2, madf-10, ceh-6, nhr-171, cnd-1, ges-1, die-1, F21D5.9,
nhr-25, nhr-49, egl-5, R144.3, glp-1, ttx-3, tps-2, lin-26, saeg-2, C50F7.5, sdz-28, fkh-4, ama-1, nhr-69, zip-8, alr-1, mab-5, myrf-2, nhr-68, C25D7.10, ceh-16, tbx-8, ceh-21, rbm-26, ceh-43,
swsn-7, mnm-2, pha-4, pgp-3, pal-1, egl-27
